# type 1 diabetes mellitus 12

Organism: Rattus norvegicus
Source: Rat Genome Database disease ontology annotations
Evidence codes: ISO sequence orthology

A type 1 diabetes mellitus that has material basis in mutation of the CTLA4 gene on chromosome 2q33.2.

Genes annotated directly (1):
- Ctla4 (cytotoxic T-lymphocyte-associated protein 4): ISO from ClinVar PMID:25741868

Identifier: DOID:0110751
Synonyms: IDDM12; insulin-dependent diabetes mellitus 12; T1D12
Parent terms: is a type 1 diabetes mellitus
